hsa-miR-1285
Homo sapiens, Harmonizome dataset TargetScan Predicted Nonconserved microRNA Targets

Link: http://www.targetscan.org/cgi-bin/targetscan/vert_70/targetscan.cgi?mirg=hsa-miR-1285
Set type: microRNA
Association: target gene-microRNA associations predicted using nonconserved miRNA seed sequences
Measurement: association by computational motif search

Genes (749):
GLUD1 DDX11 SMAD6 IFI35 GPR62 FHIP2A TMEM176B MED12L ZNF322P1 LOC200726 TRIM16L ZMYM4 ENPP3 NBPF4 FMO5 TOMM5 TPI1 TMEM37 EMP2 ZNF662 HLTF POU6F1 LMAN2L SPSB4 TMEM41B
SREK1IP1 MYBPC1 PPP1R1A ZNF318 SLC22A14 YTHDF1 MCF2 LINC01465 JADE1 CLDN11 ANKRD29 SLC36A2 HRNR SRFBP1 ARID1B TRDMT1 NLRP14 TAL2 HSPB7 CCP110 TRPC1 ICAM1 C1orf210 FAM3D PSMC1
METTL25B PDGFC RTKN CD86 CARMIL1 IFI6 SUDS3 DOHH EPS15 MED23 TULP3 NUDT19 LRRC31 P2RX2 RBM7 AHI1 COLEC10 CALCRL FASTKD2 CMKLR1 SEPTIN4 NOB1 ATRIP RPL31 TTC22
PUS1 LOC389831 NHERF2 ESPN TMC5 NME6 CENPH TCTN3 RNF207 ZNF322 UBA52 CENPV BLOC1S4 ME1 CERCAM PPP1R3G SLC39A1 WDR31 ATAT1 MROH6 SLC25A13 PALM2AKAP2 IL22RA1 NETO1 MTHFD1
MED27 USP20 SC5D BTN2A1 PLCXD2 CHMP1B ACAD10 SLC7A14 CERS6 CHURC1 NSFL1C PLA2G4D ZNF483 XYLB GPR37L1 ARLN VXN KLK10 RORC ZNHIT6 IL25 CLN5 NEFH PHACTR2 HLA-DQB1
HLA-DQB2 GGA3 CIDEA FOXI1 GPATCH2 ZNF488 SAMD12 MYO15A ZNF516 TMEM132E-DT CHTOP AK9 GIMAP6 RMI1 TMEM233 SRARP ARHGAP6 NDE1 RRP12 TBK1 PACRGL KASH5 ATXN7 DSTYK LRTOMT
GAB2 VPS8 ERN1 PML SLC7A4 RD3 HES6 VAX1 CDC40 PLOD1 ACAP3 BORA MEGF8 GMPR SPHKAP BRPF3 DOCK5 DCTN5 RNF24 SYNGR1 LRP6 ADRA1D SOAT2 APPBP2 ITGAL
LINC02913 KHK PSMD9 HMBOX1 KRT84 NKPD1 C1orf35 APOBEC3F ADAP2 KDM2B PIK3AP1 CSNK1D COL4A5 FSTL3 PNMA8B CDHR5 AARSD1 GRHL2 ARNT2 TSC22D3 GPR55 CPSF2 MRAS ACP3 VCL
TAX1BP3 RNF4 DAO TTC1 CMTR2 POLM VAMP3 PXT1 PPP6R1 PSMA5 PKM GRIN2D EFNA1 DNAI4 TMEM219 DIDO1 TMEM132C AFAP1 APLNR ENO4 ASTN2 MRI1 RAI14 ALDH4A1 SELPLG
PRPF38B SLC22A17 LIPA ADRA2B NEK2 ABCB8 ITGAM HAPSTR1 IQGAP3 DUSP7 PAK1 KRR1 TSPAN11 FBXL18 PPHLN1 DPYSL5 ILDR1 S1PR5 ENO2 FOXM1 RAB11FIP3 KRT75 HSPB8 EPN2 TSLIG3A
NUDC FMOD IL26 YAP1 SEMA4D ZC3HAV1 IFT57 HOXA11 SIDT1 ERVV-1 PPP2R2B GLI2 NR5A2 ATP10B UBXN10 FAT3 DUSP18 EXOC2 TPSAB1 FCAR PROSER2 PAFAH1B2 NFAM1 SNTB2 CAV1
AKAP12 CLU NSL1 CXCL6 ARHGEF12 BIRC5 NRK GABRD ARFGEF1 NUFIP2 CKAP4 LDLR AAR2 TMEM127 CCM2 HNRNPD ORAI2 UNC13D SETD4 PPP4R1 TRPC6 FAM124A NINJ1 GFAP MICU3
RIPOR3 JRK VDR CD22 SCNN1G GABRA3 CEACAM7 KCNB1 PGBDF TNFRSF19 SLC5A1 SNPH SIX6 SRI EEF2K DAB2IP ARF6 OR2L2 ESS2 GLYR1 THAP3 SLC39A8 AASDHPPT ARPIN GABRA5
NXT1 TANGO6 RASAL3 MAP1LC3A TRAPPC1 KIAA0319L FANCE FGF1 B4GALNT1 SLFNL1 FCRL1 MPZL1 STAG3L3 IGSF11 PDGFRB RNF19B BPIFB4 TGM2 RGS11 SLC25A36 AIRIM ITGA4 GJC2 CDC50B CAMK2A
RNF148 SHOX NPAS4 ADM2 MMP16 PSMD6 AQP8 ITGB3BP EMSY JAG2 GORASP1 TPRG1 ALOX15 NUSAP1 STARD7-AS1 ZNF549 HMGCL MILR1 RET VAMP1 CORO1B TNFRSF8 MAPK11 PRODH TBX19
TIMM10B KIAA0930 HCAR1 LAD1 PPP2R3B TMEM82 MBOAT7 TMEM14EP TRARG1 ARL17A RASAL1 LYPLA1 CD40 LMNTD1 KCNG1 TRAF3 GJD3 PABIR3 MRPL11 FLRT3 FDX2 SYNGR2 VSTM4 ZNF562 LRRN2
TSNAX SYS1 AGPAT1 PCBD2 MICAL3 LHPP EXD1 LRIG2 WFDC8 SLC25A12 MYRIP LYSMD4 TRIL IFT81 TINAGL1 PAX7 BORCS5 ASB16 MYEOV AIDA VPS13B KDM6A LITAF TFAP4 MELTF
SSTR5 TRMT2B WWC2 ZBTB14 EPB41L4A NAB2 TMEM97 CARD17P AQP2 SPATA8 ARHGDIA TMEM201 ANKRD6 CTCFL CPNE3 CCDC8 LAMC2 UGDH DFFB DEPDC5 TNKS MSL2 BNIP5 CLSPN S1PR2
SRR ANKRD16 TMEM214 VENTX MYNN RAB26 ZNF530 PBX3 STK3 SYNDIG1 FOXP3 INPP5B GPD1 SYNDIG1L CREB5 SPEN URB1 MYOZ2 ZNF343 RSKR ZNF586 FBXL7 GPR4 OLFML1 CASS4
ZNF367 UMPS UBOX5 JAG1 ADGRA1 PRSS8 SEC23IP CD8A RNF135 IL6R ETV1 SPATA6L GASK1B KCTD4 ZNF493 RBPMS ERO1A LYPD8 UBE2QL1 CDKAL1 DPH2 RASGRF1 ASXL3 PDK2 DZIP3
CCR2 ATP5MC3 IL36B PADI6 MEOX1 CERK RTL4 PRKCH TXNDC15 MAST3 C2orf68 FOXP4 LOXL1 GABRA1 ERMP1 ZKSCAN7 F8A1 SPRN AKIP1 NDOR1 RSPO3 M1AP EFCAB5 PIKFYVE PLEKHJ1
SLC5A8 FAM110D FLOT1 PLAU HAPLN3 ASPH PEX5L DCDC1 GFPT1 KCNA6 ID4 MTMR7 CXCL16 MYO1H GSTCD FLCN PIGW SP2 TNFRSF21 F2RL2 CD53 HPGD S100A7A LURAP1 TXLNB
DET1 SIKE1 ZNF786 SLC68A1 NUDT3 GPKOW PLEKHH2 SLC30A2 UPB1 LEPR CD109 LILRA6 SYT14 KRT37 MRPL42 DUSP14 ZBTB24 UVRAG H6PD TMEM128 TOGARAM1 GPX3 UNC45B ZMPSTE24 RNF224
CLPB C7 BLOC1S3 FGF14 CYFIP2 CAV3 LGI3 RPS10-NUDT3 UBE2O CCL18 UBASH3B BBS1 C16orf54 IRF5 CRIPTO TMBIM1 ASPHD2 GBP6 THUMPD2 IL12RB1 MANSC1 CNP FKBP1A C6orf132 WDFY4
FCRL5 TP53 NR2C2 OR2L13 VKORC1 MON1B CLEC17A FBXO22 TLR4 PAQR4 KIAA0753 TIMM50 CEACAM6 SLC7A5 LANCL3 FOXF2 CARD6 ZNF497 TAF11 CDH17 NF1 SOX12 FUS PRMT3 QPCTL
CHMP2A MRPL49 MARCHF1 RNF216 TCTN2 DPPA4 HIF3A HLA-DMA PDIA3 SAR1A RPS19BP1 ZBTB3 AKAP8 DHRS4L1 NME4 SLC22A12 SH3RF3 APOL1 GCM1 USP9Y ITPRID1 IL24 MIR1915HG ESCO2 ZIK1
MAP1A CYTIP GAA NECTIN2 CDH23 EFHC1 LONRF3 CEP128 AMD1 MPIG6B CDK2AP1 NICOL1 TMT1A GTF2IRD2 LDAH DEF8 HERPUD2 SPINK2 C3orf38 LIMS4 GTF2IRD2B RARB BEND7 BEND2 LPCAT3
NEDD8 LIMS3 CHMP3 GSDMA SNX20 ZNF678 RNF103-CHMP3 SLC29A1 AARS2 MYL12B CGREF1 DSEL PIGA SUSD5 TMC7 ATXN7L3B MUL1 UCP3 AJUBA SLC9B2 FANCD2 IL1RAP USH2A ZNF557 PLGLB2
PHGR1 ATG7 DOLPP1 MGAT5B KY PLGLB1 FAM89A BRIP1 GSG1L S100A3 KRT33B RUMY2 EDA2R PHKB SLC9A2 AWAT1 ZNF506 NIPSNAP1 FXN GFER RBM8A ARRDC2 RIMS4 ALG9 ABCA1
WDR43 TAF7L CHRNB1 LSS INA CYP2B6 UPK3BL1 GRAP RUMY1 TWIST2 ITPKB DENND4A LAMTOR3 CD160 NXPH1 RUMY4 GHDC UAP1L1 POLR2J3 SULT1C2 COBL RPL23A MRTO4 SCARA5
